# Nasal polyps

Organism: Homo sapiens
Source: miEAA, MNDR precursor

microRNAs (415):
hsa-mir-296, hsa-mir-34b, hsa-mir-125a, hsa-mir-198, hsa-mir-1231, hsa-mir-494, hsa-mir-501, hsa-mir-608, hsa-mir-2355, hsa-mir-1227, hsa-mir-661, hsa-mir-181d, hsa-mir-642b, hsa-mir-1236, hsa-mir-505, hsa-mir-326, hsa-mir-647, hsa-mir-520d, hsa-mir-640, hsa-mir-711, hsa-mir-758, hsa-mir-410, hsa-mir-223, hsa-mir-361, hsa-mir-601,
hsa-mir-544b, hsa-mir-191, hsa-mir-567, hsa-mir-17, hsa-mir-708, hsa-mir-302d, hsa-mir-365b, hsa-mir-23b, hsa-mir-449b, hsa-mir-1202, hsa-mir-199b, hsa-mir-454, hsa-mir-151b, hsa-mir-302f, hsa-mir-143, hsa-mir-10a, hsa-mir-1303, hsa-mir-3151, hsa-mir-26b, hsa-mir-340, hsa-mir-346, hsa-mir-544a, hsa-mir-324, hsa-mir-648, hsa-mir-142,
hsa-mir-571, hsa-mir-3196, hsa-mir-132, hsa-mir-33a, hsa-mir-411, hsa-mir-766, hsa-mir-122, hsa-mir-935, hsa-mir-611, hsa-mir-520f, hsa-mir-204, hsa-mir-382, hsa-mir-593, hsa-mir-378f, hsa-mir-31, hsa-mir-200a, hsa-mir-598, hsa-mir-147a, hsa-mir-502, hsa-mir-96, hsa-mir-186, hsa-mir-569, hsa-mir-374b, hsa-mir-1290, hsa-mir-28,
hsa-mir-1322, hsa-mir-192, hsa-mir-642a, hsa-mir-1323, hsa-mir-526b, hsa-mir-187, hsa-mir-500a, hsa-mir-500b, hsa-mir-208b, hsa-mir-1179, hsa-mir-335, hsa-mir-1258, hsa-mir-1183, hsa-mir-539, hsa-mir-134, hsa-mir-126, hsa-mir-376b, hsa-mir-561, hsa-mir-378c, hsa-mir-551a, hsa-mir-449a, hsa-mir-519e, hsa-mir-367, hsa-mir-378h, hsa-mir-381,
hsa-mir-378e, hsa-mir-3940, hsa-mir-99a, hsa-mir-603, hsa-mir-595, hsa-mir-448, hsa-mir-1287, hsa-mir-525, hsa-mir-612, hsa-mir-421, hsa-mir-621, hsa-mir-144, hsa-mir-1471, hsa-mir-32, hsa-mir-637, hsa-mir-1229, hsa-mir-1275, hsa-mir-424, hsa-mir-503, hsa-mir-217, hsa-mir-452, hsa-mir-767, hsa-mir-491, hsa-mir-635, hsa-mir-300,
hsa-mir-362, hsa-mir-504, hsa-mir-1286, hsa-mir-1247, hsa-mir-519b, hsa-mir-370, hsa-mir-518c, hsa-mir-210, hsa-mir-545, hsa-mir-658, hsa-mir-599, hsa-mir-152, hsa-mir-1266, hsa-mir-944, hsa-mir-506, hsa-mir-513c, hsa-mir-659, hsa-mir-518e, hsa-mir-744, hsa-mir-297, hsa-mir-27b, hsa-mir-27a, hsa-mir-4306, hsa-mir-429, hsa-mir-765,
hsa-mir-519d, hsa-mir-660, hsa-mir-208a, hsa-mir-409, hsa-mir-605, hsa-mir-510, hsa-mir-663a, hsa-mir-10b, hsa-mir-489, hsa-mir-873, hsa-mir-630, hsa-mir-520c, hsa-mir-1301, hsa-mir-488, hsa-mir-4257, hsa-mir-518f, hsa-mir-130b, hsa-mir-221, hsa-let-7i, hsa-mir-485, hsa-mir-557, hsa-mir-125b-2, hsa-mir-18a, hsa-mir-1469, hsa-mir-574,
hsa-mir-600, hsa-mir-520a, hsa-mir-212, hsa-mir-301a, hsa-mir-328, hsa-mir-655, hsa-mir-302e, hsa-mir-151a, hsa-mir-200c, hsa-mir-874, hsa-mir-106a, hsa-mir-181c, hsa-mir-200b, hsa-mir-627, hsa-mir-589, hsa-mir-718, hsa-mir-190a, hsa-mir-369, hsa-mir-93, hsa-mir-377, hsa-mir-95, hsa-mir-345, hsa-mir-30a, hsa-mir-34c, hsa-mir-92b,
hsa-mir-20a, hsa-mir-1234, hsa-mir-590, hsa-mir-99b, hsa-mir-2110, hsa-mir-582, hsa-mir-302c, hsa-mir-30d, hsa-mir-371a, hsa-mir-147b, hsa-mir-185, hsa-mir-662, hsa-mir-384, hsa-mir-222, hsa-mir-29c, hsa-mir-196b, hsa-mir-422a, hsa-mir-490, hsa-mir-602, hsa-mir-652, hsa-mir-20b, hsa-mir-933, hsa-mir-524, hsa-mir-938, hsa-mir-125b-1,
hsa-mir-552, hsa-mir-3186, hsa-mir-298, hsa-let-7c, hsa-mir-1224, hsa-mir-373, hsa-mir-520h, hsa-mir-624, hsa-mir-517c, hsa-mir-450b, hsa-mir-15b, hsa-mir-532, hsa-let-7b, hsa-mir-622, hsa-mir-497, hsa-mir-432, hsa-mir-127, hsa-let-7g, hsa-mir-320e, hsa-mir-431, hsa-mir-629, hsa-mir-148a, hsa-mir-584, hsa-mir-154, hsa-mir-202,
hsa-mir-769, hsa-mir-492, hsa-mir-323b, hsa-mir-205, hsa-mir-527, hsa-mir-654, hsa-mir-3163, hsa-mir-107, hsa-mir-632, hsa-mir-1305, hsa-mir-338, hsa-mir-591, hsa-mir-1827, hsa-mir-30e, hsa-mir-130a, hsa-mir-487b, hsa-mir-1246, hsa-mir-520g, hsa-mir-33b, hsa-mir-15a, hsa-mir-619, hsa-mir-495, hsa-mir-195, hsa-mir-379, hsa-mir-330,
hsa-mir-378i, hsa-mir-885, hsa-mir-1915, hsa-mir-337, hsa-mir-628, hsa-mir-215, hsa-mir-363, hsa-mir-636, hsa-mir-425, hsa-mir-29a, hsa-mir-616, hsa-mir-572, hsa-mir-487a, hsa-mir-942, hsa-mir-22, hsa-mir-633, hsa-mir-520e, hsa-mir-299, hsa-let-7d, hsa-mir-1256, hsa-mir-508, hsa-mir-760, hsa-mir-518b, hsa-mir-106b, hsa-mir-520b,
hsa-mir-570, hsa-mir-216b, hsa-mir-433, hsa-mir-98, hsa-mir-139, hsa-mir-19a, hsa-mir-214, hsa-mir-1299, hsa-mir-668, hsa-mir-610, hsa-mir-146a, hsa-mir-499b, hsa-mir-150, hsa-mir-675, hsa-mir-1293, hsa-mir-378a, hsa-mir-657, hsa-mir-190b, hsa-mir-641, hsa-mir-149, hsa-mir-1249, hsa-mir-583, hsa-mir-548c, hsa-mir-1909, hsa-mir-140,
hsa-mir-183, hsa-mir-1296, hsa-mir-1245a, hsa-mir-374a, hsa-mir-1271, hsa-mir-625, hsa-mir-617, hsa-mir-922, hsa-mir-646, hsa-mir-302b, hsa-mir-133b, hsa-mir-188, hsa-mir-141, hsa-mir-148b, hsa-mir-375, hsa-mir-423, hsa-mir-383, hsa-mir-365a, hsa-mir-135b, hsa-mir-181a-2, hsa-mir-18b, hsa-mir-614, hsa-mir-30b, hsa-mir-376c, hsa-mir-449c,
hsa-mir-671, hsa-mir-301b, hsa-mir-507, hsa-mir-302a, hsa-mir-1181, hsa-mir-1180, hsa-mir-100, hsa-mir-216a, hsa-mir-638, hsa-mir-25, hsa-mir-339, hsa-mir-3148, hsa-mir-577, hsa-mir-342, hsa-mir-197, hsa-mir-372, hsa-mir-1207, hsa-mir-523, hsa-mir-498, hsa-mir-513b, hsa-mir-224, hsa-mir-483, hsa-mir-146b, hsa-mir-320a, hsa-mir-493,
hsa-mir-517a, hsa-mir-1260a, hsa-mir-484, hsa-mir-1273c, hsa-mir-499a, hsa-mir-1245b, hsa-mir-451a, hsa-mir-155, hsa-let-7e, hsa-mir-592, hsa-mir-193a, hsa-mir-331, hsa-mir-145, hsa-mir-323a, hsa-mir-575, hsa-mir-542, hsa-mir-564, hsa-mir-455, hsa-mir-519c, hsa-mir-182, hsa-mir-2861, hsa-mir-211, hsa-mir-511, hsa-mir-548b, hsa-mir-650,
hsa-mir-23a, hsa-mir-325, hsa-mir-451b, hsa-mir-522, hsa-mir-34a, hsa-mir-1228, hsa-mir-378g, hsa-mir-193b, hsa-mir-378b, hsa-mir-663b, hsa-mir-615, hsa-mir-136, hsa-mir-21, hsa-mir-1297, hsa-mir-596
